Organism: Homo sapiens
Source: Rat Genome Database disease ontology annotations
Evidence codes: IAGP association of genotype and phenotype

Genes annotated directly (1):
- ERF (ETS2 repressor factor): IAGP from ClinVar; IAGP from OMIM; IAGP from ClinVar PMID:23354439; 2 more

Disease: CHITAYAT SYNDROME
A rare condition characterized by respiratory distress presenting at birth, bilateral accessory phalanx resulting in shortened index fingers with ulnar deviation, hallux valgus, and characteristic facial features including prominent eyes, hypertelorism, depressed nasal bridge, full lips, and upturned nose. (OMIM)
Identifier: DOID:9001260
Synonyms: CHYTS
Parent terms: is a polydactyly; is a newborn respiratory distress syndrome; is a syndrome; is a Congenital Limb Deformities; is a Hallux Valgus; is a Craniofacial Abnormalities; is a Bronchomalacia
